# hsa-miR-3157-3p

Organism: Homo sapiens
Source: DIANA-TarBase v9

Targets supported by HITS-CLIP (75):
- ZNF234 (zinc finger protein 234)
- NAPEPLD (N-acyl phosphatidylethanolamine phospholipase D)
- GLG1 (golgi glycoprotein 1)
- HUWE1 (HECT, UBA and WWE domain containing E3 ubiquitin protein ligase 1)
- NDUFS5 (NADH:ubiquinone oxidoreductase subunit S5)
- SORL1 (sortilin related receptor 1)
- PRR14L (proline rich 14 like)
- STRN4 (striatin 4)
- ABL2 (ABL proto-oncogene 2, non-receptor tyrosine kinase)
- OAT (ornithine aminotransferase)
- ZNF281 (zinc finger protein 281)
- PREP (prolyl endopeptidase)
- SRGAP3 (SLIT-ROBO Rho GTPase activating protein 3)
- PAM (peptidylglycine alpha-amidating monooxygenase)
- AGAP2 (ArfGAP with GTPase domain, ankyrin repeat and PH domain 2)
- RORA (RAR related orphan receptor A)
- KIN (Kin17 DNA and RNA binding protein)
- ADAM22 (ADAM metallopeptidase domain 22)
- ZNF254 (zinc finger protein 254)
- EIF2S3 (eukaryotic translation initiation factor 2 subunit gamma)
- TMED7 (transmembrane p24 trafficking protein 7)
- STXBP5 (syntaxin binding protein 5)
- SETBP1 (SET binding protein 1)
- PNMA1 (PNMA family member 1)
- TTC14 (tetratricopeptide repeat domain 14)
- MCF2 (MCF.2 cell line derived transforming sequence)
- HNRNPH3 (heterogeneous nuclear ribonucleoprotein H3)
- INTS6 (integrator complex subunit 6)
- ANKRD28 (ankyrin repeat domain 28)
- HCFC2 (host cell factor C2)
- PIK3CA (phosphatidylinositol-4,5-bisphosphate 3-kinase catalytic subunit alpha)
- SLIT2 (slit guidance ligand 2)
- PANK1 (pantothenate kinase 1)
- EPS8 (EGFR pathway substrate 8, signaling adaptor)
- ABCB7 (ATP binding cassette subfamily B member 7)
- FOLH1 (folate hydrolase 1)
- CCSAP (centriole, cilia and spindle associated protein)
- GGA2 (golgi associated, gamma adaptin ear containing, ARF binding protein 2)
- KPNB1 (karyopherin subunit beta 1)
- VPS29 (VPS29 retromer complex component)
- CIPC (CLOCK interacting pacemaker)
- CCNI (cyclin I)
- DMD (dystrophin)
- MAP1A (microtubule associated protein 1A)
- CALCOCO1 (calcium binding and coiled-coil domain 1)
- WNK1 (WNK lysine deficient protein kinase 1)
- MORC2 (MORC family CW-type zinc finger 2)
- AFDN (afadin, adherens junction formation factor)
- USP9Y (ubiquitin specific peptidase 9 Y-linked)
- MTURN (maturin, neural progenitor differentiation regulator homolog)
- GTPBP4 (GTP binding protein 4)
- PPP3CA (protein phosphatase 3 catalytic subunit alpha)
- ANKRD52 (ankyrin repeat domain 52)
- NCOA1 (nuclear receptor coactivator 1)
- USP3 (ubiquitin specific peptidase 3)
- FAM169A (family with sequence similarity 169 member A)
- CLCN3 (Cl-/H+ antiporter 3)
- TTBK2 (tau tubulin kinase 2)
- SNCB (synuclein beta)
- CELF4 (CUGBP Elav-like family member 4)
- CCT7 (chaperonin containing TCP1 subunit 7)
- FAM117B (family with sequence similarity 117 member B)
- BEX4 (brain expressed X-linked 4)
- STON2 (stonin 2)
- GTF2A1 (general transcription factor IIA subunit 1)
- EPHA4 (EPH receptor A4)
- RNF111 (ring finger protein 111)
- SEC24C (SEC24 homolog C, COPII component)
- BTBD8 (BTB domain containing 8)
- EYA3 (EYA transcriptional coactivator and phosphatase 3)
- SYNCRIP (synaptotagmin binding cytoplasmic RNA interacting protein)
- RGS4 (regulator of G protein signaling 4)
- CALM3 (calmodulin 3)
- NOVA1 (NOVA alternative splicing regulator 1)
- CRKL (CRK like proto-oncogene, adaptor protein)
